# embryonic anal pad

Organism: Drosophila melanogaster
Source: FlyBase phenotype annotations (phenotypic class, or the anatomical structure affected)

Anal pad of the embryo.

Genes whose perturbation gives this phenotype (6):
- byn (brachyenteron): byn<4> PMID:9012492; byn<1> PMID:9012492; byn<6> PMID:9012492; 3 more
- dpp (decapentaplegic): dpp<hr92> PMID:11231061
- Ino80 (INO80 complex subunit): Ino80<Δ4> PMID:20545766
- otp (orthopedia): otp<1024> PMID:33213520
- tor (torso): tor<rv66> PMID:8458578
- wg (wingless): wg<17en40cP1> PMID:11231061

Identifier: FBbt:00005748
Parent terms: is a anal pad; is a ventral ectoderm derivative; part of embryonic ventral epidermis
